# regulation of trans-synaptic signaling by endocannabinoid, modulating synaptic transmission

Organism: Homo sapiens
Source: SynGO expert annotations, shown on human orthologs

Genes annotated directly (4):
- CNRIP1 (cannabinoid receptor interacting protein 1): (Intact tissue, Over-expression, Antagonist / agonist, Whole-cell patch clamp) PMID 25772509
- FAAH (fatty acid amide hydrolase): (Intact tissue, Over-expression, Mass-spectrometry) PMID 30532004
- NRXN1 (neurexin 1): (Cultured neurons, Genetic transformation, Over-expression, Electrophysiology) PMID 26213384
- PAK1 (p21 (RAC1) activated kinase 1): (Intact tissue, Cultured neurons, Genetic transformation, Antagonist / agonist, Confocal, Whole-cell patch clamp, Western blot, Biochemical fractionation) PMID 27296803

Identifier: GO:0150036
Parent terms: under trans-synaptic signaling by endocannabinoid, modulating synaptic transmission
